microRNA set: AAGACCG
Species: Homo sapiens
Database: miEAA, miRBase Seed family mature

microRNAs (1):
hsa-miR-548ao-3p
